Disease: myopathy with abnormal lipid metabolism
Species: Homo sapiens
Database: GenCC gene-disease validity submissions
Identifier: MONDO:0009703

Genes (1):
- FLAD1 (flavin adenine dinucleotide synthetase 1): moderate (autosomal recessive, Ambry Genetics); definitive (autosomal recessive, ClinGen) PMID:16643857 PMID:20060505; strong (autosomal recessive, Labcorp Genetics (formerly Invitae)) PMID:27259049; definitive (autosomal recessive, G2P) PMID:27259049; 1 more
